Organism: Homo sapiens
Source: Harmonizome dataset Allen Brain Atlas Prenatal Human Brain Tissue Gene Expression Profiles
Set type: tissue
Association: gene-tissue associations by differential expression of gene across tissues
Measurement: gene expression by microarray

High expression (1168):
APAF1, KRT16P2, MAP2, AREG, HOXB13, RPS21, B3GALT1, KDF1, MYSM1, NME8, PRLHR, CDX4, GAPDHS, ADAM30, APLF, HMHB1, ATP9A, METTL6, ZNF677, OR2K2, OR6K6, TTC39C, DEFA3, STARD7-AS1, RIPK4,
ABCC2, ATF5, WDR87, SOBP, DHX57, KCNG2, FBXO4, C15orf61, WWTR1-AS1, RPS4Y2, LIN7C, LOC100289350, TRIM72, ACVR2A, IGKV1D-8, SPRR1A, VN1R64P, GPR32, VPS13A, MAP3K2, TBC1D32, PPP3R1, IRF6, NUCB2, ZP3,
WHAMM, NOTUM, ZNF34, ATPSCKMT, SAR1A, CCNB1IP1, ESRP1, PCDHAC1, GZMH, NEU2, NPVF, NMBR, CALHM3, DCBLD1, LINC01312, MOGAT3, SUPT7L, CDKN1B, PPP1R26, LOC392145, ZC3H11D, EAF1, STATH, RFX1, KIAA0825,
MXD1, TEKT5, SEL1L, STRN3, VDR, TRAK1, EPCIP, RAB39B, MST1L, TRIM14, CCDC86, LOC441228, CCDC144NL, OR51I2, DGAT2, RIC8B, PAGE4, USP34, FST, TAF7L, GAL3ST2, RPP40, ZNF215, CNTFR-AS1, THUMPD3,
SDAD1, DYDC1, MTMR4, GALC, DIP2C, MAPDA, ZNF843, SPRYD3, PBDC1, TRAPPC2, PAQR3, MSANTD4, HNRNPH2, ANKRD28, MEPE, FEM1B, TYW1, LRRC3, ZFP14, PIGS, OIT3, CT62, ZNF844, OCM2, KRTAP8-1,
TCL6, GLMN, MFSD6, LIPI, TM9SF2, ZNF628, BDKRB2, COQ7, TDRD10, CCIN, KLHL36, PRKG1, DGKE, MIA3, REL, DEFA4, UBN2, GC, MAGEB3, NLGN1, SCT, C14orf132, AGPS, POLN, MST1P2,
KBTBD8, RLF, FBXO25, KRTAP4-8, RGS9BP, GPR52, DPY19L2P2, TNNC2, DNAJC28, CYP24A1, LINC00907, PDK1, ITGA10, CCP110, TRPC1, CACNA2D1, POTED, SYCE3, TRAM1L1, CRISP2, FAM227B, LOC100288929, PPAT, RBBP5, ZNF75D,
VRK2, PDK3, FGD4, LINC00239, AMELY, AKT1S1, CGA, UBXN8, SCN11A, LOC145837, AMD1, PSTK, DDX43, ECHDC3, THSD7A, CLK4, TACSTD2, ZNF793, ZNF346, TRPS1, RSPH10B, BPNT2, ZNF776, PHAF1, CCDC73,
TEX35, EPCAM, IFT80, FAM238C, CNKSR1, AMER1, ANKS1B, SIPA1L1, SPATA7, C9orf152, EDIL3, PWWP3B, DND1P1, SMIM1, MRPL40, TEX19, G3BP2, WIF1, ZNF558, CSTF3, SLC35F1, KRTAP4-6, KLHL15, CDC7, SAA2,
AXIN1, VAV1, PBX2, ZNRF2P1, FILIP1, LOC440895, DCLRE1A, LOC100129104, INTS15, LSMEM2, ZNF182, LOC646127, C1orf94, OR10A6, LOC728175, CXCL3, C5orf24, FBXO45, NOPCHAP1, CHRNE, ALKAL2, LINC01547, NUDT9P1, ZBTB22, DPY19L2,
FAM25A, PLEKHA8, JAK2, FSIP1, GRIA1, GOLM2, AQP10, LOC254028, OR4D2, BHMT, ERBB3, EPC2, FAT4, MMP12, GPR158, IGSF10, SPON2, LOC643797, ZNF345, SCAMP1, TDRD3, HLCS, LAMP3, TRIM31, DSC3,
TBC1D17, TTC9, ETFBKMT, MSANTD2, ABRAXAS2, SPATA46, BRD8, FAM153A, SCIN, ADAM29, CARD10, PNPLA7, IFT70A, COL25A1, SLC35E3, SRP72, SEMA3A, RAPGEF5, ZNF671, CAMLG, ISM2, RAD9B, NBN, GRIA2, LYRM7,
CATSPERQ, KRTCAP3, RPF2, SLC4A10, ZNF876P, CEBPE, CYP1B1-AS1, LOC100132240, MMGT1, SVBP, MTHFD2L, ARL15, ZNF616, AP1M2, ZFAS1, DENND4A, PIGB, COL14A1, HYKK, B4GALT5, LARP4B, CCDC181, UGCG, FNBP1L, SLC30A7,
GJD3, PANK1, GANC, GLRA3, TNFSF11, BCL9L, AMN1, SIRPA, SCRN3, SLC46A1, FLJ40288, RALGPS2, OCRL, LARS1, AFAP1-AS1, MORN3, OR8D4, TSTD1, SPIDR, LINC00588, PET100, SLFN14, DENND10, AARD, SPMIP4,
C12orf71, PLCG1, IPO7, UPRT, ZNF778, ACSL4, ZNF621, CACNB4, XYLB, ARB2A, ANKRA2, CCDC34, NFKBIZ, TAFA2, GMFB, SNHG8, HOOK1, KCNQ1DN, ANKRD42, KCNA10, LOC100132306, NOD2, ZFP37, STXBP2, MBP,
LRRK1, TMEM214, NDUFB1, PAPOLG, INTS13, DUSP3, HLA-DQB2, ABHD13, NFASC, HPS3, LYRM2, C6orf132, KLHL10, TCEAL8, SBNO1, ERO1A, FBXO15, NRBF2, KCNJ1, GSKIP, RPP30, JAKMIP3, VCPKMT, ZNF354C, TERF1,
WNK3, DCAF12L1, ST6GAL2, KLK1, LOC100133315, FBXL22, TATDN3, PNLIP, POMK, SPHKAP, DIXDC1, ULK4, LOC100134173, KLHL23, CRCT1, CDC42BPB, SRSF8, USP22, C6orf141, LOC100130987, NEXMIF, HOMER1, C10orf67, EIF3H, C10orf71,
TTC13, TRIM43, PRR5-ARHGAP8, ARL14EP, RNF6, TRAPPC10, ZC2HC1B, CBLN4, RAB11FIP2, GDAP1, ASIP, LOC644189, MST1, SRP19, DGKQ, HAPLN2, OVOL1, UNC5A, ABHD16B, OOEP, KCNG1, NLK, ZNF749, DCLK3, GTPBP8,
UBR3, FSD1L, EBF2, GINS1, PPP1R12A, OCIAD2, C2orf42, CEP57L1, EIF3M, GOLGA8A, SERBP1, SAMD13, ADAM22, ANGPTL8, ZNF663P, AEN, N4BP2, ARMC10P1, NPFFR2, CCDC39, SEMA3D, CFAP95, RAD18, NPR3, ZNF461,
HCP5, SLC71A1, SLC16A10, IL4, PRR16, FPR2, LCN9, CACNB2, RAPGEFL1, PIGK, ZSWIM3, FAM216B, GBP1, DISC1, SMARCAD1, RPP38, SPESP1, LINC00593, ACYP1, ARID5B, SYTL1, CRACR2A, GIPC2, PTPN11, TLX1,
ASMTL-AS1, PLAA, TBX18, KRTAP1-4, THAP6, RNF138, C6orf118, SS18L2, ARMC10, MNMIP1, PFKFB2, LYZL1, GSG1, IL37, HLA-DQB1, NOAZFP, OSBPL9, ZNF17, CEP164, XK, SPCS3, EXOC3-AS1, OPN1MW, ERLEC1, BICDL2,
RUSC1-AS1, PYDC1, HCG27, MIPOL1, RAB23, FAAP100, IER3IP1, WBP2, ITPKC, CHORDC1, GRID1, FYTTD1, ARF6, HYCC2, AK9, PLXNC1, UCHL3, TDRD7, FAM157A, KCNA4, WDR77, NBEAL1, NCKAP5, AHRR, LINC01096,
SYNJ2, ZNF792, DNAJC12, CYP4A11, SAG, ASH1L, SLCO1B7, IDS, SNRNP48, WASHC3, PSD3, XRCC4, B4GALT6, TAF5L, SUMO4, RTN4IP1, CABLES1, MC5R, WASF3, P2RY8, WFDC11, ZNF222, BLTP1, SDR42E1, VASH2,
DBH, PPY, ADCK1, ZNF26, STARD8, HSH2D, STK32A, PEX13, PCP2, AP4E1, SLC19A2, DMAC1, CADPS2, MPHOSPH6, LINC00205, AKAP14, CATSPERE, FOXB1, CDS1, LRRC20, MGC45800, ADCYAP1, SPDYA, CXADR, FOXO1,
CEP85, POLR1B, PCDHGB5, ZNF200, EPB41L4A-AS1, GEMIN2, GLS, LOC442517, U2AF2, IFT74, DEGS2, CAMK2D, ZNF674, SLC22A1, ZYG11B, CD27-AS1, RIPK2, ZNF33B, CNKSR2, COL24A1, ERLEC1P1, PPA1, SPICE1, SSB, GPRASP3,
TIPRL, SLC6A2, TAS2R43, LEFTY1, DOP1A, TEKT3, TBX19, SPIRE1, MX2, GRM8, NXPE2, OSTM1, RTN4RL2, KIF25, FAM131A, LINC03042, IPO5, KLHL2, HECTD2, C2orf69, SLC27A6, BTN3A3, GNRHR, PRDM15, DEPP1,
HIPK4, CCR6, ZNF184, ADGRG5, SEMA4F, APCS, ZNF513, AK5, FAM171A1, ZNF624, CEP83, CARF, SELE, ZYG11A, RNF212, TNFSF9, PRKCI, LACC1, BDNF-AS, DNAJB14, ZNF23, LOC442113, ACSM2A, SLC27A2, PRRG1,
PHEX, SDCCAG8, SLITRK2, PWAR5, GABRA2, GPRC5A, FRMD3, HS3ST1, ZC3H15, NAT2, SHOC2, LONRF2, LINC02693, SETD3, SLC8A1, DEFB115, LEMD3, CMSS1, ARHGAP8, GOLGA8O, SLC25A26, SMR3A, RTTN, ZBP1, TFAP2D,
RNF34, SLC35D4, RBM11, CRLF1, ZFAND4, M1AP, CBX3P2, ZBTB41, ARMH3, PPTC7, SPMAP1, C1orf53, RMND5A, NEGR1, CLIC6, PARVB, SEC61G, LMLN, CLCN1, TARS1, RBM27, ZNF517, SLC5A1, LOC441666, ENO2,
SFMBT1, POLR2B, CPLANE2, GBP5, C1QL3, XIAP, DNHD1, ANAPC13, CDC42SE2, LOC100132658, EFNB2, SPTLC3, HPF1, BTNL2, CDC40, PLA2G12B, PLPPR4, CCNH, DLEC1, GPD2, BBS5, KRTAP5-5, ZNF546, EXOC3L4, CTLA4,
SPANXN2, STEEP1, UBXN2B, OSBPL8, PPL, GABRA4, CTPS1, ZNF702P, BHLHE22, PDE10A, KMT2A, HSDL1, IREB2, MAP3K5, TRAPPC11, SIGLEC8, HTR2C, PRKAG2, BMS1P4, PEG3, TBC1D8B, UMODL1, SNTG2, RBMY1A3P, KCNK6,
CCNO, GCC2, HOXD13, TRPC2, TARBP2, TAF1L, LOC728024, KDELR3, TENT5B, HIKESHI, CD5, PPARG, LRRIQ3, FAAP24, NCOA5, GBA3, CEP135, AOX1, ARFGEF1, ASCL4, SPATA25, CPEB4, USP37, BDKRB1, KRTAP12-4,
PRMT9, BAHD1, VCF2, PAK1IP1, CENPS, BMS1P12, TCAP, GABRQ, DHX33, KLHL9, LCT, MIER1, GMPPB, NKAPD1, EYS, TYW2, PRDM10, WDR27, LOC100131510, MOSMO, GABRB3, CXCR1, DCAF6, FBXO31, ZCCHC7,
SLA2, ZNF165, MARCO, COMP, TAF11, GUCY2D, CCDC171, GRIN2D, DGKB, NARS2, ZNF181, TRIM54, FIGNL1, EFCAB13, BOK, VAMP4, KLHL31, SLC51B, TMEM35A, SLC6A15, CC2D1A, TSGA10, LOC731157, GPR160, ELOVL3,
PTDSS1, SERPINA6, ARL4A, TAOK2, SIRT5, CHSY1, C3orf62, LOC100128416, ZNF277, C2orf15, TMX3, IPMK, AP5M1, TLCD5, ZCRB1, ABCE1, ZSCAN1, ISCA1, KCNJ5-AS1, PLPP6, GAS2L2, KCNB1, CEP19, ITCH, CUL5,
LOC642852, RNF145, MAN1A2, DPT, PGR, HAND1, RTBDN, TRAF1, DCUN1D5, GCNT2, RUBCNL, KCTD21, TRAPPC3L, LYST, GPR139, EEIG2, COLEC10, ZNF283, COL4A4, TSLIG3A, HEY1, PRDM6, CNOT7, ARPC3P3, ULK2,
NR4A3, SOCS3, C3orf49, NUDT11, MRPL1, PPP1R13L, S100Z, IER3, FAM13C, PRM2, GHSR, SDC3, DUSP5, BOLA2, ATRIP, LYPLA1, PCDHA8, ARHGEF7, ERICH6, DNAJC9, RAB3IP, FAM76A, EPOR, HTR5A, FAM178B,
ANO3, DNAJC5G, PPP4R2, RASAL3, ADAMTSL4-AS1, C1D, FAM161A, PUS7L, LGALS9C, PHF14, AKAP1, INGX, HGF, TMCC3, USP27X-DT, PTGER4, SPRY1, CYP2A13, IARS1, RAB28, CDH9, PASD1, CTF1, DNAAF1, ZNF594,
CABP4, RIGI, TNFRSF9, FOXJ3, SNHG32, DERL1, ABI2, AGBL4, OR2J2, CCDC13, GPN3, VWA3A, ZNF25, NSA2, CCT6B, TTC23L, RPGRIP1L, KLRG1, CBX5, CLDN22, ZNF623, SLC17A9, ATP6V1E2, LHX9, C1orf216,
TMEM117, LRRIQ1, COPS3, CTXN2, KLHDC7A, SLC30A3, SUGT1P3, UBLCP1, ZNF541, KRT72, DNAH6, SPMIP9, C20orf204, KRT17, SCG5, NEK8, KLF5, F2, LOC339803, CDC50B, PDP1, CUBN, ACP5, LOC643201, ZNF610,
ASCC3, NRG3, HTR1D, UBASH3B, NABP1, ALCAM, OTOP2, ZNF12, AMZ1, TIAM1, RIOK1, STXBP5L, DLX4, TBC1D31, ARHGAP10, DYNC2H1, DEUP1, CLIP1, CCDC91, RAB11FIP4, NEK1, SLIT3, NTNG1, IBTK, SIPA1L3,
CHRNA5, VEZT, ARV1, DHH, GABRG2, PCDHGC4, ARMC12, RNF146, PRAMEF12, NORAD, MIMS1, UGT3A1, DNAJA2, PDE5A, MYOC, PRR22, CTAGE10P, NEK10, LRRC28, LIPJ, NALF2, VCY, C5orf46, LINC00052, IL20RB,
HDIP1, CLXN, PRDM7, SMG7, NRDC, HOXC12, ANKRD6, COPS7B, BAG4, TAS2R41, CHMP2B, EXTL2, PEX39, BTBD3, STK4, CMTM2, WDR41, OR13C8, RGS14, SLC25A17, CBFB, SUCO, ADAM21, FAM177A1, CYLD,
BIRC3, EGR4, KREMEN2, CNNM4, SPANXA2-OT1, CXCL6, GGCT, A4GALT, CLPS, MCTS1, SERTAD2, NDUFS5, ZBED11, ERCC6L2, GGT3P, STX16, CFAP97, XPR1, GNB4, GSR, UBE2K, SCHIP1, ADAM32, GPR156, SSBP1,
GAS2, IQCJ, G2E3, TRMT6, CARTPT, GALR1, ZFYVE28, SACK1F, SCAI, DNAJB4, TDRKH, THBS4, TAFA1, KRTAP23-1, ZNF302, PIGF, PPM1H, SLC12A1, SCN9A, RRAGD, PRKACB, INSR, TMEM92, NEK6, ATP6AP2,
DNAI3, PCDH20, ZNF518B, CHMP1A, OR2C1, SLITRK4, BLOC1S6, ANKRD30B, CHRD, PLCL2, RNF113B, RGL1, C2orf80, NPM3, KRT28, PDCD5, EID3, SLC6A9, GPSM3, GPR3, AKT3, GRIN2A, OXR1, LINC00597, CEBPZ,
KAAG1, PSTPIP2, CSH2, DYNLT2B, RABIF, NDFIP2, C12orf75, TM9SF3, HLA-DPB2, HTR3A, ATRNL1, PLCXD3, PPDPFL, ANAPC4, TXNL1, ARGLU1, OR10K2, CFAP47

Low expression (437):
TBX2, GIMAP5, PCDH12, CBLN1, KCTD18, ARAP1, PLA2G4A, REEP4, ITIH5, BHLHE40, RCN3, ANKRD40, TPCN1, PLTP, ENO3, PDE8A, RDH16, TMEM204, GSTM2P1, RUFY1, BAZ1B, FUBP3, F2RL2, SLC22A6, GAPT,
MYLK2, FGR, ADGRE5, NIBAN3, SMOX, KLRB1, TMEM216, HEYL, LRRC23, PIGN, COBLL1, CD84, MSX1, ADAM15, ACSF3, PRKAA1, MSRB1, HCAR1, FCMR, IGFBP4, TACO1, OBSL1, PLIN2, MCTP2, ROBO4,
SMPX, CCRL2, CCDC159, RBP1, PSMB8, SERPINH1, RASGRP3, SLC6A13, CMKLR1, NDNF, DPPA4, RBM42, EP400P1, NWD1, GSTZ1, BCL7C, KDR, SALL2, CHST12, OTULIN, CTNNBIP1, HTRA3, TMEM150A, GASK1A, SRARP,
MOB3C, FAM43A, STOM, FOXL2, INTS14, LOC727983, FLVCR2, PNLIPRP2, DUS2, PTGDR2, GZMK, SYMPK, PCDHGA5, SOX21, ITGB4, MINDY1, FOXA2, DCPH1, CD40, ACSL5, HMGCL, MYO5C, WAC-AS1, LMNA, IGFBP7,
AKT2, ZNF423, FN1, BMP6, LILRB2, OLFML2B, CA1, GPR17, CYP27A1, PTGFRN, VWA8, BNC1, EDN1, OR2A20P, TLCD2, ACOT12, HSD17B8, SLC27A1, BPIFA1, SOX10, WASHC2C, GSTM4, C10orf55, TLR7, GPX7,
NDRG2, CLEC3B, GDF3, LILRB4, CNOT3, POPDC2, PLOD1, AGTR1, TNS2, IL18, SULT1C2, ACTN4, KCTD20, ITGA1, VPS33A, ANP32D, GLB1L, TOR1AIP1, SLC49A3, PIDD1, WNT16, KCNJ8, GPR137B, MYO7B, LDB2,
C16orf89, SCYL2, SLC6A12, USP36, SKIC2, MBD6, HSPA12B, NECAP2, ESAM, SORBS3, ZAP70, CLDN5, PAQR5, MFAP2, SLC25A20, INTS9, VWF, ZC2HC1C, GJA4, MGARP, NEAT1, CHST6, RTP4, SNX1, MYO1E,
CYREN, NABP2, MSRB3, STRADA, ITGB1BP2, A2M, MAN2C1, LAIR2, IFT54, DCPS, IRAK1, RGS13, LOC100132249, GSTM2, PLEKHB1, COMT, TFDP1, MX1, METTL24, MFGE8, OAF, TMPRSS9, CSRP1, PIK3C2G, CCM2,
ALDH4A1, DPEP2, TRIM47, LINC01233, AQP5, MAN2B1, TLCD3A, PLA2G5, FAM120AOS, AGMO, P4HA3, ENG, DCAF15, DHRS4L1, DMBT1, SEPTIN2, TMEM87B, LCP2, DEF6, CD52, MRPL12, RNF167, RP1L1, NLRC3, ENO4,
KIF7, DHRS4, CD34, ATPAF2, PDLIM2, SNAI1, ATP13A4, AFF1, NT5C, SLC9D1, PROCR, ZAR1, RNASE1, ADAMTS18, AASS, MYL12A, GAK, TCN2, TGFB1I1, OR2T8, POMT2, NXN, LOC728819, CCDC88B, GNPTG,
HCG9, ECI2, KHNYN, LINC01128, SPSB1, PRSS27, FRMD7, CCND1, VGLL4, PIPOX, CTBP2P5, MIR4435-2HG, DST, STAT5A, COASY, NANOGNB, NCBP3, EGFL8, BCAS1, COMMD1, ZBED3, HPX, ADGRF5, TCEANC2, ARHGEF17,
NOSTRIN, RIPK1, GLUL, LRRC45, PVALB, TBC1D2, LAIR1, SLC7A5P2, MDM2, TCP11, FITM2, GIMAP8, PTDSS2, NBR2, SMAGP, VSIG10, UBTD1, BRAT1, FGF20, GIMAP1, CSTB, TMOD4, NR2C1, ACRBP, TRIM38,
RNLS, KMT5C, ATP5MC2, COMMD4, TWIST1, EPN2, DORIP1, TTC4, LMOD3, KCNJ2-AS1, LYL1, FN3K, NOX4, PLAU, NSUN5P1, TSPAN6, ZNF827, C20orf202, THSD1, ORM2, LXN, CLTCL1, FBXO17, MS4A4A, NPC1,
TBC1D16, HSD11B1, CDA, SEPTIN9, MFRP, GPX1P1, LRRC32, DDR1, FAM124A, JMJD1C-AS1, SOX17, DBT, BANP, SCAND1, RGS1, ALDH1A1, TRPC5OS, ADORA2A, STYXL2, OR2A9P, NCF1, BARHL2, ELMOD3, JAML, TSPAN9,
RORB, FXYD1, MED29, TRIM26, CDC25A, EHD2, RAB8A, COXFA4L2, DENND5A, WNK1, RAB32, PROX2, MRPS18A, FOXI1, DDX27, OGDH, YBX3, IDNK, MPL, GPT2, CST5, SPATA1, MIA, WDR18, HEXA,
SLCO2B1, ODF2, NCAM1, SASH3, ARK2N, ISG20, SLC3A2, SLC37A3, ANXA2, MED11, DYSF, PLAC9, TMX2, CTTN, ERG, GPR137, NAIP, MKNK1, BMX, MYO7A, PPFIBP2, RRAS, CPT2, P2RX6, CFAP46,
UBAP1, CARD16, RRH, LINC01549, PFN4, PCYT1A, GIPC1, CD1D, ZNF219, ADM, SLC44A2, APCDD1, PODNL1, ARRDC1-AS1, BRME1, MIF4GD, LOC100128239, ECE1, FBXW4P1, LOC727820, ASGR1, ZSCAN29, SMAD9, CS, RGN,
SDR39U1, TGM1, ZNF768, GPR65, MAGED2, LRRC75B, FCGRT, PATZ1, GUCY2C, C19orf25, ITM2A, PMS2P9

Set: layer II of rostral entorhinal cortex
